Gene set: Diffuse Large B-Cell Lymphoma Recurrent
Species: Homo sapiens
Database: Harmonizome dataset DisGeNET Gene-Disease Associations
Link: https://www.disgenet.org/browser/0/1/0/C0855111
Set type: disease
Association: gene-disease associations curated from genetic association studies
Measurement: genetic association by data aggregation from genome-wide association and other genetic association studies

Genes (7):
CXCR4 CHM MS4A1 CD22 TNFRSF9 CD19 KRT20
